AMER2 (Homo sapiens): relations recorded in MSigDB transcription factor motif sets

AMER2 has its expression controlled by ATF2; ATF6; JUN; LEF1; TCF3.